microRNA set: C17orf51
Species: Homo sapiens
Database: miEAA, miRTarBase mature

microRNAs (8):
- hsa-miR-615-3p
- hsa-miR-92a-3p
- hsa-miR-6715b-5p
- hsa-miR-26a-5p
- hsa-miR-4269
- hsa-miR-5582-5p
- hsa-miR-140-3p
- hsa-miR-877-5p
